GO term: limb morphogenesis
Species: Gallus gallus
Database: Gene Ontology annotations
Description: The process in which the anatomical structures of a limb are generated and organized. A limb is a paired appendage of a tetrapod used for locomotion or grasping.
Identifier: GO:0035108
Parent terms: is a appendage morphogenesis; part of limb development
Child terms with annotated genes: embryonic limb morphogenesis (26); post-embryonic limb morphogenesis (1); forelimb morphogenesis (6); hindlimb morphogenesis (5); limb joint morphogenesis (2); limb bud formation (6)
Aspect: biological process
Evidence codes: IDA direct assay; IEA electronic annotation; IMP mutant phenotype; NAS non-traceable author statement

Genes annotated directly (3):
- BMPR1B (bone morphogenetic protein receptor type 1B): involved in, IMP PMID:14523231
- RARB (retinoic acid receptor beta): involved in, IDA PMID:7703521
- WNT3A (Wnt family member 3A): involved in, NAS PMID:9596583

Genes annotated directly: involved in, IEA (11):
SALL3 PRICKLE1 PCSK5 NPR2 GLI3 SALL4 ZIC3 NFIA VPS54 CIBAR1 PTCH1

Further genes annotated to more specific terms (29):
- TBX5 (T-box 5)
- TGFB2 (transforming growth factor beta 2)
- ECE1 (endothelin converting enzyme 1)
- SP8 (Sp8 transcription factor)
- INTU (inturned planar cell polarity protein)
- SOX9 (SRY-box 9)
- MSX1 (msh homeobox 1)
- CTNNB1 (catenin beta 1)
- TBX2 (T-box transcription factor 2)
- TWIST1 (twist family bHLH transcription factor 1)
- WNT8A (Wnt family member 8A)
- IHH (indian hedgehog)
- HDAC1 (histone deacetylase 1)
- WNT2B (Wnt family member 2B)
- HAND2 (heart and neural crest derivatives expressed 2)
- PLXNA2 (plexin A2)
- MAP3K20 (mitogen-activated protein kinase kinase kinase 20)
- WDPCP (WD repeat containing planar cell polarity effector)
- FGF8 (fibroblast growth factor 8)
- OSR1 (odd-skipped related transciption factor 1)
- SEMA3C (semaphorin 3C)
- TBX3 (T-box transcription factor 3)
- PITX2 (paired like homeodomain 2)
- CACNA1C (calcium voltage-gated channel subunit alpha1 C)
- NOG (noggin)
- AFF3 (AF4/FMR2 family member 3)
- SHH (sonic hedgehog)
- A0A8V0ZWL3
- SALL1 (spalt like transcription factor 1)
